Organism: Caenorhabditis elegans
Source: Gene Ontology annotations
Aspect: molecular function
Evidence codes: IBA biological aspect of ancestor; IDA direct assay; IEA electronic annotation; IMP mutant phenotype

Genes annotated directly (6):
- Y39A1A.21: enables, IMP PMID:30530489; IEA; IBA
- set-11 (SET domain-containing protein): enables, IEA
- F29B9.1: enables, IBA; IEA
- M142.8: enables, IEA; IBA
- set-29 (SET domain-containing protein): enables, IEA
- metl-13 (Methyltransferase domain-containing protein): enables, IDA PMID:37347777; IBA

Genes annotated directly: enables, IBA (10):
C17E4.11 C52B9.8 etfm-1 R08D7.4 set-10 set-14 set-18 set-27 set-30 Y34B4A.7

Further genes annotated to more specific terms (20):
D1053.2, dot-1.1, dot-1.2, dot-1.3, dot-1.4, dot-1.5, lin-59, mes-2, mes-4, met-1, met-2, set-1, set-12, set-16, set-17, set-2, set-25, set-26, set-4, set-6

GO term: protein-lysine N-methyltransferase activity
Catalysis of the transfer of a methyl group from S-adenosyl-L-methionine to the epsilon-amino group of a lysine residue in a protein substrate.
Identifier: GO:0016279
Synonyms: protein (lysine) methyltransferase activity; protein lysine methylase activity
Parent terms: is a protein methyltransferase activity; is a lysine N-methyltransferase activity
Child terms with annotated genes: histone H3K79 methyltransferase activity (6); histone H4K20 methyltransferase activity (3); histone H3K4 methyltransferase activity (5); histone H3K9 methyltransferase activity (4); histone H3K36 methyltransferase activity (6); histone H3K27 methyltransferase activity (1)
